Set: chemokine activity
Species: Homo sapiens
Database: Harmonizome dataset GO Molecular Function Annotations 2023
Description: The function of a family of small chemotactic cytokines; their name is derived from their ability to induce directed chemotaxis in nearby responsive cells. All chemokines possess a number of conserved cysteine residues involved in intramolecular disulfide bond formation. Some chemokines are considered pro-inflammatory and can be induced during an immune response to recruit cells of the immune system to a site of infection, while others are considered homeostatic and are involved in controlling the migration of cells during normal processes of tissue maintenance or development. Chemokines are found in all vertebrates, some viruses and some bacteria. (Gene Ontology, GO_0008009)
Link: http://amigo.geneontology.org/amigo/term/GO:0008009
Set type: molecular function
Association: gene-molecular function associations from curated gene annotations
Measurement: association by literature curation

Genes (47):
- GPR15LG (G protein-coupled receptor 15 ligand)
- ENC1 (ectodermal-neural cortex 1)
- CXCL16 (C-X-C motif chemokine ligand 16)
- CCL13 (C-C motif chemokine ligand 13)
- CXCL6 (C-X-C motif chemokine ligand 6)
- CCL8 (C-C motif chemokine ligand 8)
- PF4V1 (platelet factor 4 variant 1)
- CXCL8 (C-X-C motif chemokine ligand 8)
- CCL18 (C-C motif chemokine ligand 18)
- CCL15 (C-C motif chemokine ligand 15)
- CCL20 (C-C motif chemokine ligand 20)
- C5 (complement C5)
- CCL23 (C-C motif chemokine ligand 23)
- CCL2 (C-C motif chemokine ligand 2)
- CX3CL1 (C-X3-C motif chemokine ligand 1)
- CCL1 (C-C motif chemokine ligand 1)
- CXCL10 (C-X-C motif chemokine ligand 10)
- CXCL12 (C-X-C motif chemokine ligand 12)
- CCL25 (C-C motif chemokine ligand 25)
- CXCL3 (C-X-C motif chemokine ligand 3)
- CCL4L1 (C-C motif chemokine ligand 4 like 1)
- KLF5 (KLF transcription factor 5)
- CCL4 (C-C motif chemokine ligand 4)
- CCL21 (C-C motif chemokine ligand 21)
- CCL7 (C-C motif chemokine ligand 7)
- CCL14 (C-C motif chemokine ligand 14)
- CCL27 (C-C motif chemokine ligand 27)
- CXCL11 (C-X-C motif chemokine ligand 11)
- CXCL2 (C-X-C motif chemokine ligand 2)
- CCL22 (C-C motif chemokine ligand 22)
- CXCL5 (C-X-C motif chemokine ligand 5)
- CCL26 (C-C motif chemokine ligand 26)
- CCL3L1 (C-C motif chemokine ligand 3 like 1)
- CCL5 (C-C motif chemokine ligand 5)
- CCL3 (C-C motif chemokine ligand 3)
- PPBP (pro-platelet basic protein)
- XCL1 (X-C motif chemokine ligand 1)
- XCL2 (X-C motif chemokine ligand 2)
- CCL19 (C-C motif chemokine ligand 19)
- CCL16 (C-C motif chemokine ligand 16)
- CXCL1 (C-X-C motif chemokine ligand 1)
- CCL17 (C-C motif chemokine ligand 17)
- CXCL9 (C-X-C motif chemokine ligand 9)
- CXCL13 (C-X-C motif chemokine ligand 13)
- CCL11 (C-C motif chemokine ligand 11)
- PF4 (platelet factor 4)
- CCL24 (C-C motif chemokine ligand 24)
